# E2F7 (E2F transcription factor 7)

Organism: Homo sapiens
Source: ChEA3, GTEx co-expression library
Content: the 300 genes whose expression follows the factor's most closely across GTEx samples

Co-expressed genes (299):
XRCC2, RAD51AP1, ESCO2, WDHD1, EXO1, POLQ, MKI67, SGO1, TYMS, NCAPG, STIL, KIFC1, MND1, MAD2L1, CENPK, SKA1, ZNF724, KIF11, MCM2, EME1, DTL, FAM111B, KIF14, PCNA, MTFR2,
ERCC6L, ORC6, GINS4, NUSAP1, RUMY4, HMMR, SMC2, HJURP, NCAPD2, BRCA2, CDK1, ZWINT, PCLAF, CENPE, SPC25, GTSE1, NEIL3, DLGAP5, HELLS, NDC80, CIP2A, BORA, MELK, RUMY2, DEPDC1B,
CENPA, BRIP1, RRM2, KIF20B, GINS2, NCAPG2, CHEK1, CKAP2L, SKA3, FANCB, ASPM, CENPI, CENPF, CENPM, PRR11, LINC01572, KIF18B, ORC1, CDCA8, CEP55, NCAPH, BUB1, FBXO5, CCNA2, ATAD5,
TPX2, CLSPN, RFC3, PLK4, CENPH, CDC6, PIF1, BUB1B, SHCBP1, POLE2, ARHGAP11A, ZNF695, RAD54B, FEN1, MCM4, TEDC2, MCM10, PAICS, KIF18A, HASPIN, UBE2C, KIF4A, CCNB1, WDR76, AURKB,
CDT1, SMC4, RAD51, FANCI, RAD54L, NDC1, PLK1, GINS1, SPC24, CDCA5, TOP2A, BRCA1, RAN, RUMY1, C4orf46, KIF23, BIRC5, CSTF3-DT, FOXM1, ALG10, PRIM1, PRC1, TOPBP1, RACGAP1, CCNF,
TIPIN, MMS22L, MYBL2, KIF15, C5orf34, TTF2, LMNB2, RMI2, RFC4, TMPO, VRK1, MASTL, IRF4, SASS6, POP1, UBE2T, KNTC1, TFDP1, CD70, RNASEH2A, PPAT, CDC20, SLX4IP, TTK, DEPDC1,
ASF1B, AURKA, CKAP2, NUF2, TCF19, MCM3, BUB3, AHRR, CENPL, CCDC18, MCM6, TICRR, RFC5, SNRPD1, CCDC138, BFSP2, MCM5, CDC25A, LGALS14, ECT2, CKS2, TEX9, GSTCD, LPXN, LINC01694,
SLAMF7, EED, TNFRSF13B, LINC01307, CENPW, GLYATL1B, TRAIP, GPR15, SNORD17, STAT1, PIMREG, BTLA, FANCD2, PAX5, TIMELESS, ZNF367, ITGA4, ENO1, NUP205, TUBB, SLAMF1, TLR7, MIS18A, RPL22L1, EML2-AS1,
FIRRM, CCNB2, PLEKHG7, TMEM277P, CD80, EZH2, ANAPC1, CLECL1, NPM1, CLEC17A, CDC45, KIF20A, OAS2, LINC00158, RANBP1, NUP37, PGAM1, TK1, MIR3681HG, LMNB1, TNFSF9, POLH, POU2AF1, IL21R, IGF2BP3,
ARHGAP11B, PIK3CD-AS2, PGBD4, H2AZ1, MIR155HG, PRKDC, DARS2, CCT8, LINC01775, ATAD2, DSCC1, PI4K2B, DIAPH3, RPA3, TDP1, IKZF3, DDIAS, P2RY10, ZNF492, SNHG3, CKS1B, SPDL1, FIGNL1, PMAIP1, SCARNA22,
MCOLN2, LTA, LINC01056, TNFRSF17, TNF, ALG10B, ZGRF1, CDCA2, OIP5, NRAS, DNMT1, ZNF878, CD226, XXYLT1-AS2, HMGA1, ANKRD33B, EBI3, OGFRP1, PTTG1, NUP62, TNFRSF8, SUZ12, UBL7-DT, IL4I1, LY75,
HMGB2, RAD18, MIR3142HG, IL23R, DNA2, KCNQ5-IT1, PPIH, POLD1, TNFSF11, SLC16A1-AS1, FDXACB1, RRM1, CBX3, KPNB1, CEP152, FCRLA, SEMA7A, IKZF2, DEPDC4, TPI1P2, ZNF318, FANCA, INTS7, GPR55
